Organism: Homo sapiens
Source: Harmonizome dataset ENCODE Transcription Factor Targets (part 4 of 4)
Set type: transcription factor
Association: target gene-transcription factor associations by binding of transcription factor near transcription start site of gene
Measurement: transcription factor DNA-binding by ChIP-seq

Genes, continued:
FAM170B, CDK5RAP3, DBN1, IL11, C8orf82, LOC399815, COG2, CHMP1B, CD38, BMAL2, ETV7, MIR208A, DCUN1D1, GPRIN3, KLF10, LINC00161, MIR4674, GNG3, MIR1247, FEM1B, FAM3B, PGGHG, GAL3ST2, GEMIN8, MIR138-2,
MIR4707, MEGF10, MIR1181, ASAH1, GMPPA, CCDC71L, CDK6, LANCL1, EYA3, STYXL2, FLJ40194, BCL2L12, CCDC157, JUND, ARL4A, GCLC, MAGED1, COA7, CCDC102A, DNAI7, CIRBP, INTS7, DLX1, ASPHD2, PALM2AKAP2,
FAIM, ACSL3, ESRRA, B3GALT4, DDX21, APBB2, MAK, JADE1, ACP5, AMDHD1, MAB21L1, MIR4706, ODF4, ENOX2, KCNJ5-AS1, NEUROG2, CUEDC2, C1QTNF6, MAP3K10, CRIP1, MYO1C, IL22RA2, ASTN1, CXorf65, CELF4,
MMP15, LOC646762, ING2, FLJ45079, NEUROG1, LMNTD2, MROH7, CHCHD7, MIR4443, CLDN22, HOXA11-AS, MYZAP, NCAPD2, MAGEA10, ISX, MIR4672, KHDRBS3, HS3ST3B1, FOXC2, ABTB1, ALG10, DHFR2, LSM7, FAM193A, FBXL3,
LOC285484, FBXO47, VEGFD, ANKRD53, FARS2, NKG7, CDHR1, GABPB1-IT1, DDI2, BAK1, OPN3, BMERB1, ARB2BP, MMP16, NCMAP, ECEL1, IL1RAP, MATCAP2, CD82, CLVS1, LSS, NRROS, DTYMK, MAP4K5, HEMK2,
NEFL, OGDH, HSD3B7, TMEM250, NID1, LRRC52, CNPPD1, DOHH, MIR181C, LCMT1, ANKRD24, AIF1, C17orf78, MIR3692, MIR4488, CFAP47, DYSF, MIR1229, DTNBP1, CYP2R1, ACOT8, BTBD1, ACTBL2, ACBD6, NOL4L,
APOBEC3H, IL13, DIPK2A, SLF2, INSIG2, NKAP, COPG1, ATP1B3, CCDC66, ADAMTS19, OIP5, MUCL1, BRS3, FIGLA, CCNB2, GDPD1, MEX3D, MIR4489, HIGD2A, PATJ, DLX4, DLG5, LOC284865, HOXA5, GORASP2,
LACTB, GLT8D1, DUSP23, LOC100505716, COL1A2, NDUFC2, ALG6, FAM124A, ERAP1, JMJD4, HMBS, KIF20A, MIR3655, ANKRD9, CD74, CECR3, BANP, GYPE, AGAP11, GNLY, NRIP3, APOC3, HDDC2, MCF2L, ITSN2,
DNAJC4, COL16A1, TRMO, DHX9, ATP5MG, NAPA, DLK2, MRPL40, MCM9, FOXRED1, H2BC3, FKBP7, COQ2, CSTB, F2, FGF14-IT1, FUNDC2, ATG16L1, ABT1, MIR4659A, NENF, AANAT, LOC554206, FAXC, MAN2B1,
FDPS, LIPT2, KIAA1143, ALG14, LIG3, GTPBP2, MLXIP, GBP7, NCAPD3, JPT2, LAP3, COL6A1, NLGN2, ADGRA2, CKS2, C6orf62, MIR639, EIF3F, MATR3, NSRP1, ART5, MIR4730, ARID1B, HHATL, TASOR,
ATG9A, CLPS, CD37, ERCC6, LRP3, GLMP, ATP6V1C2, DOCK3, DMPK, LOC100134368, CDC37, ELFN2, NUP214, NUPR2, GOSR1, ANXA2R, OR2T1, BORCS8, ANKRD18A, CCDC85C, GJD2, APAF1, CTDSPL, ACOT2, LINC00574,
HMX2, NTRK1, CACNA1H, ARFGAP3, AICDA, H2AC19, INSYN2B, FCHSD2, FOSL2, GEMIN4, LYRM4, FAM181B, B3GALT6, MIR7-3, NF1, MAN1B1, HLA-DOA, NASP, EPHB2, DCAF10, ABCE1, AMHR2, CGB1, GAR1, CARD16,
FCRL1, LOC728730, ATOX1, FOXE1, NHSL2, DOK4, ARHGAP27P1, FOXE3, NFATC2, MIR372, C1orf35, HIKESHI, CENPS-CORT, CCL3, EPM2AIP1, KLK12, PHF24, NME2, EDC3, AIFM2, HDAC7, MACF1, MIR4520-1, CAPNS1, MMEL1,
CNNM2, MIR1908, ESCO1, MYO15B, ARHGEF3, MVB12B, KIRREL2, CSGALNACT1, ESYT3, CARF, KRABD4, LOC283710, GGCT, GEMIN8P4, BCL2L15, MCRS1, OBSCN, NCAPH2, ANKRD22, ABCB7, GPC6, CCDC18, CTSZ, AP1S2, KLF5,
MB, DNAJC28, HDAC1, EXOSC2, BCL9, CTU1, CCM2, LAMA1, JKAMP, CNKSR1, MIR4665, GM2A, NUDT15, B3GALNT2, ARK2N, GTF2IRD2, GABRG1, HCFC1R1, ADM2, OR2T6, MIR3131, TASOR2, MAGEA1, CELF1, H2AZ1,
GAB4, ADRA1A, ERGIC2, CETN1, CCL25, NDFIP2, CAMK2B, KIRREL3, NOL9, CYP11A1, IMMP1L, CEP170, CCDC40, BDP1, MTMR8, ADAM32, ADGRA3, ORC2, CNPY2, EFNA2, MEG3, HENMT1, MSTO2P, ALDH3A2, MIR376A2,
LOC100506085, CHIC2, KRABD2, CBX2, EMP3, KANSL3, HBA2, BRMS1, C7orf57, KCNQ5, DNAJC19, BMP2, FGFR2, GAS2, COA4, ARL6IP1, MAGEE1, ANKRD13B, GYS1, HLA-A, MCOLN1, ADAMTS9, CCT6B, MIR128-2, C2CD2,
NXT2, OR1A1, GATB, CXCL2, FADS2, ADCY2, FOXL2, BMAL1, MIR4795, GPR65, NMNAT3, DBI, ADGRG5, NABP2, DAND5, MIB2, KIAA0319, MAGOH, NEURL3, LOC200772, DAD1, APOC4, C1orf115, MIR3684, MIR4493,
LIMCH1, CEBPE, GATA3, LOC154761, KRT86, NBAS, C11orf65, BORCS5, BEX5, HYCC1, IMPDH1, NKX3-1, MMP7, EGFL7, ERBB3, MRFAP1L1, PAXX, CAPS2, NDUFV3, DOC2A, NPY5R, GKAP1, LOC400685, BORCS7, ALDH8A1,
FAM66B, CHSY1, GNRHR2, CCDC86, EHHADH, EFEMP2, MGST2, EXOSC5, DVL1, GNAS, IZUMO2, LYPD3, CLPX, CCER1, IL24, LOC90784, CEP55, MIR125B2, DCAKD, ADARB2, CDADC1, KLHL9, BRF1, LY86, GGT5,
AMER3, JMJD1C, HIF1A, NSUN7, KDELR1, MIR657, C5orf34, DDX39B, KCNJ4, KCNA1, C1orf162, LCNL1, ADAMTS2, LDLRAP1, C1orf159, HMGN3, MOGAT3, MIR193B, MIR762, DYNC1LI1, MTURN, GNAO1, ELOVL3, LOC729970, MYL12B,
NSFL1C, HSBP1, C8orf58, KLRC4, GPBP1, CDK10, CEP126, HOXA6, NEUROD4, CHRNA6, CDKN1C, ACOT7, MIR4314, LOC100287944, DGAT2, GABRB2, CEBPD, C6orf118, INPP5E, MIR23A, CXCR5, LOC391322, JAZF1, MSRA, COG6,
CASK, CCNJ, TMEM267, GAREM1, ERG, BEX2, ANGPT1, OR2Z1, BPI, KRT18, H3C4, ITIH4, GCSH, FBXW11, MPP4, MIR3620, HOMER1, ITPRIP, CDK18, MIR4669, ATP5MJ, IGFLR1, ANXA6, LOC100422737, ERMP1,
FRS3, CAMK1, RUMY4, MORC1, ARNT, NR2F2, CCDC42, GNG10, FRMD3, MAN2B2, FAM219A, PLAAT5, ORMDL2, CDK13, GRTP1, DHRS7, IDE, LOC100505658, GPR183, CCNG1, BBX, BHLHE23, CHMP6, LOC644656, MZT1,
LOC283856, NLRX1, CCDC150, GPR156, H3C13, CALHM6, IZUMO1, HAND2, DPY19L2, FBXO30, IFT52, C1orf226, MRPL19, HES2, MTERF3, MREG, CNOT1, MYO1G, HERC3, KLHL25, EIF4EBP3, CFAP141, CXXC5, GNG11, MIR4698,
HBS1L, CDK14, CEP120, NOSIP, CSF1, LINC00273, IDH3A, CCDC82, MKNK2, KCNH5, FGF5, EAF2, NR4A2, DIRAS2, EXOC7, ABCA1, ADCK5, EVPL, CHD8, GATD3, DIS3, HMGB2, DHX16, CMKLR1, BBC3,
LOC283299, LMLN, CACTIN, FRRS1, DHX29, GLCE, KDELR3, COPS9, KRTAP5-7, ACVR1B, MIR148A, B3GALT5-AS1, FAM131A, DAPK2, NRG4, MKNK1, HMGCL, NECAB2, AFF4, BFAR, HAUS7, C19orf33, DBF4, MIR4633, GRHL2,
FBP1, IQCF2, LOC100506023, FABP1, CYP2W1, ABCB6, LINGO1, EMID1, CHST4, KRT40, MIR219A2, KRT10, HSDL1, FAM110C, HOTAIR, LRRC1, NR4A3, LOC653486, LINC00111, FAM32A, HSF4, ALOX12B, KIAA1586, BTLA, FAM111A,
CDC45, MIR4691, IRF2, CASP9, FAM111B, GRXCR1, APC, FABP6, ADAMTS14, MAPK15, GOLT1B, BOLA2, GUK1, EMILIN1, BCOR, COQ7, FPGT-TNNI3K, HAAO, KIF4A, FBXO16, FAF2, B3GAT2, ERH, AKAP9, MTERF1,
COG5, CIAO3, MAPK12, NDOR1, CNOT6, MIB1, FNDC11, AP4S1, MAPK10, DTX3, C1orf56, MAOB, LINC00426, BCL9L, DNMT3A, C1orf216, NOX5, GABRA3, NWD1, NKAIN2, DMAP1, GPR132, HLA-DMB, LDHAL6A, ERC2-IT1,
FBXL9P, CHMP7, ESYT2, ARPC5L, B3GALT2, ADM, HORMAD2, ATP1A3, CCDC88B, NRSN1, COX19, GNPAT, GLRA3, MIR3178, MIR3689C, ANPEP, DACH1, C19orf25, ATP2A3, KLF17, ALKAL1, KREMEN2, AZU1, CLDN14, FBXO34,
CEP72, HECA, MIR4732, COPRS, CYB5R3, EGR3, MIR365A, DIPK1C, MTMR2, CALN1, CHADL, BCL11B, MGLL, CACNG2, NYAP2, LOC400927, CPN2, DRC4, CCDC13, CTSL, LOC100652770, FAM184A, DDX39A, CENPS, GMPPB,
CACHD1, INSM1, GSAP, DEFB1, CCDC136, ELP4, ITGB5, DPT, LRP2, NR2C1, GMCL1, ADGRL1, LY6S-AS1, SPATA31G1, AIMP1, CTSL3P, NRK, FGF13, NPAS4, ARL11, CEACAM8, KCTD19, ARGLU1, GNG5, GLRB,
DAAM1, MIR30A, CHST6, AKIRIN1, BLTP2, LAGE3, CST5, LRRC38, FAAH2, SPOUT1, CDC34, MTHFD2, MMP10, MESP1, ATP5IF1, CASP10, ADORA2A, GGPS1, ACADVL, ABHD10, DRC8, BBS1, ODAD1, CAPN5, HIRA,
LOC100288814, LINC00189, CALML3, NT5C, GNB1, BIN3, KCNK13, HTRA4, JAKMIP2, CHD1L, EPS15L1, NPM3, INHBE, INAFM1, CFP, LOC81691, CISD1, GABRB1, DAB1, GAPDH, OR5T2, ESAM, HSD17B6, DDAH1, CMTM6,
GHITM, EZR, MIR412, JOSD1, LOC100128361, COX5A, IER5, HGD, MEN1, IGSF11, CCR8, ALX4, DUSP9, HJV, CFAP299, DYNC1I1, MEDAG, GPX3, HYKK, MRPS11, DEFB133, MCPH1, DLX6, ARAP3, LAPTM4A,
INPP5A, NOP58, BICD2, ELP1, ANKRD54, LINC00862, DENND2A, DNAAF1, MIR106A, BAALC-AS2, MPHOSPH10, NDUFS3, VXN, GPR150, LMBRD1, FBXL15, MED10, CARD19, HECTD2, KLF14, ARHGAP45, POLR1G, DSN1, GRAMD1A, LOC731424,
MIR484, OR6T1, MRPL10, FSCN1, GLRA1, MMP11, KIAA0825, FOXK2, MIR4741, MAS1, COL13A1, LTB4R2, AGA, UTP4, MIR4423, LINC00221, FECH, HTR3A, GRK2, MIR4322, ARL14EP, HES7, CTDSP2, KIF3C, LRRC36,
RUMY2, MIGA2, ERCC6L, CIB3, JMJD7-PLA2G4B, ID4, LRRC58, MTM1, KLHL41, GALNTL6, LZTS2, CDK4, KIF7, CENPT, KLHL22, MAU2, DYNC1LI2, FBXO4, FLNB, LGALS3, EP400, GPR88, ANG, GTF3A, LAMA3,
DIPK1A, LRRC4, DBX2, GLRX, MIR449A, ACVR2B, NFKBIZ, INTS8, NDUFAB1, LIPM, ACE2, HNRNPU, GTF3C1, MIR3074, JCHAIN, LRRC8E, DSC3, AKT2, AZGP1, CDKL3, GPR32, GUCA1A, DST, MED29, ADGRE1,
ACTC1, MIR4251, CLEC11A, GREM1, LOC645752, KCNQ1DN, DGKK, BATF3, CD44, HERPUD2, LOC100270804, LIN54, LSMEM1, LPAR6, IPO4, DLEU7, FUT4, GOLIM4, BRWD1-AS1, MPDZ, LAMC1, GSTA5, CDKN2C, CARTPT, CPNE8,
ACAN, CD300LB, NDRG4, LMBRD2, GMIP, AKAP17A, N4BP2L2, EMSY, DPP6, OMD, CUTA, IVD, LINC00652, GPHRB, LINC00242, NUTF2, NAGS, ISL2, ADCY10, GPR6, IPO8, ICAM1, KLKP1, AXL, IL7R,
ME1, HABP2, GEMIN2, BABAM2, AASDHPPT, CACNA1G, ALKBH5, NBEA, CCNE1, GATAD1, MAP2K3, LBX1, MIR106B, METTL6, EIF2B2, KLHL5, MPG, FAM149B1, MTIF3, ORC5, OCIAD2, KRT1, C5, LOC100130691, AP2B1,
KIAA1671, GARS1, CEP164, ABRAXAS1, DPPA3, GDF9, CLCN7, ABCG1, RNF32-DT, CAPN12, MATK, FAM86HP, EBNA1BP2, LINC00852, NKX6-2, CLTC, CSTF2T, MRPS2, FLJ36000, CMTM7, MIR1281, CTNS, HYI, ADGRB1, ABHD11,
ARPIN, COL5A3, CNDP2, LPAR3, LAT2, COPG2, CLCN3, ORAI2, MEA1, LRRK1, DENND11, NECAP1, FZD10, FREM2, MRPL4, CYB561D1, LOC100128164, MTMR10, NINJ1, AP2S1, LOC100507600, ESPNL, CDC42BPB, FGF18, ADAM33,
ANKMY1, ARPC4-TTLL3, TMEM273, MINDY1, LOC100506804, EBP, CDC42EP2, DEPDC1B, MYL4, CRCP, AMZ1, LOC151484, CEP250, ATG2A, MRS2, KCNJ14, CRLF3, ARRDC3, EHMT2, ARFIP2, NFATC2IP, GLYR1, NGRN, MIR4472-2, MARCHF4,
COX5B, FUT7, C16orf46, ARMC3, APOM, LRWD1, LOC200726, CYBRD1, EIF3K, FAM50A, EFCC1, PALS1, MAP3K7, CHD2, CBR4, FABP5P3, MSI1, AHR, LHPP, MIR628, EMX1, GTSF1L, CENPU, CRYBB3, ATP5F1E,
MRPS21, QTGAL, LOC100506713, FAM13B, GNB4, MIR4461, DISP2, BAZ1B, DCLK2, OR1L8, GAS6, ETNK2, ADH5, ATF3, ATP8B2, BRWD1, NUMB, MIR2682, INPP4A, FMC1, AP2A2, ARHGDIB, MESP2, BCO2, NAT10,
LASP1, ACY3, KIF1A, CTCF, CKB, EIF1AD, BNIP3, FOXC1, KIF1B, AP3S2, NUDT1, G3BP2, GTF2H5, MCTP2, CBL, ARCN1, HPS1, CRYAA, MIR145, HJURP, DHFR, MALSU1, FERMT3, EVPLL, ATP6V0E1,
FBXO6, LOC100507537, ACTRT3, CAPNS2, ARL10, ARHGEF19, L1TD1, ARHGAP29, BOD1L1, APLF, CD209, NDNF, GABRG2, CRISPLD2, MICAL1, MAPKAP1, ERF, MIR1324, CNOT8, LSG1, NPHP4, LHX2, MAPKBP1, STMP1, E2F1,
HADH, KLHL2, SMIM45, LIPT1, MEX3A, EIF4H, DNAJB2, MPHOSPH6, DNAJC9-AS1, ORMDL3, CSNK1A1L, NSA2, CLTB, MVP, ARRB1, CLIC6, MAPKAPK2, FNDC8, LILRA4, MBD4, NELFB, MIR4274, ENDOD1, ITGB8, CCDC112,
EEF2K, MIR1257, MCRIP1, CFAP73, HAVCR2, GLTPD2, SHTN1, ACTR10, WASHC3, ELF4, LRPAP1, CHURC1-FNTB, CCDC141, AOC4P, MSL1, HOATZ, MOV10L1, HESX1, DNAAF11, STEEP1, CPNE4, CIROZ, MTX3, KBTBD7, OR8G1,
NAA10, CRACR2B, MIR760, ISG20, CDX1, CCT8, E2F2, AKR1C2, LOC283914, ABCC5, LINC00200, CIT, HSPA1L, HSPB9, LOC100505767, GBX2, GPR162, MYO5C, DNAL1, FAIM2, RFLNB, DOC2B, MAPKAPK3, DAB2IP, CCNJL,
GHRL, TLNRD1, FOXRED2, LINC03042, HCN2, GPX1, MNAT1, DEF8, ABCD4, FKBP3, LPGAT1, MIR4492, DSCAM, HHLA1, IFT172, GRIN2A, MICALL1, MMP17, CAMK4, NUDT11, KIAA1328, HK2, IFNG, MED1, BARHL2,
FBXO24, DNAJC6, NBR1, NDUFAF1, NOP16, LUZP4, NDUFB3, L2HGDH, LINC00029, CATSPERE, CCL20, ALDH9A1, JAK2, CFAP263, MIR3175, CFAP210, FLRT3, MBTPS1, HEXD, KLHL7, ARHGEF4, BIVM, NSMAF, CPED1, ARL17A,
NAA11, DHRS9, F12, BTBD3, MIR1286, BRAP, ARL5B, MSRB1, IGFALS, DENND4C, MICAL2, FAM24B, GAD1, ITPK1, MIR4434, FZD5, KCNS1, CDK15, MIR4779, IPMK, MIR4676, MICU1, KNSTRN, EXPH5, APOH,
MIR563, MIR3944, CHM, NKAPP1, EFR3A, ZFTA, MDN1, LINC00235, CD63, MIR4736, CA5BP1, HDHD5, CREM, ARHGAP24, CLDN11, ADAM3A, ICAM4, NPTX1, ADISSP, MELTF, ANTXR1, MIR18B, B4GALT1, ISOC2, AIM2,
COMMD9, DYNLL2, NCOR2, KL, CCKAR, HFE, FAM204A, HS3ST3A1, BAG5, FBXO7, NKX2-6, MIR3622A, RMP64, NTAN1, ABI1, ABCA2, BCL2L2-PABPN1, C2orf15, IL20RA, MUC20, CDO1, LIN7A, IGFBP7, CFAP69, FRS2,
ADAP1, CDC14A, ATRAID, MIR620, ALPK1, ATP5MF, LOC401463, LOC100268168, CSKMT, LOC100287846, FGD6, CD27, GSTM1, KBTBD6, LRRC75B, IYD, HAUS3, DSCAM-AS1, NPY4R, CBLN1, HOXD13, CCL15, DUSP14, GSTK1, IRS1,
MACIR, OGDHL, DEPDC4, ADAM10, MIR339, HECTD4, ACTR3C, LRRC55, FOXF1, KHDC1L, FAM76A, LDOC1, MGST3, NFIX, CLDND2, CDK5, AOAH, ICE1, CRCT1, COX4I1, FDX2, MIR3656, ARPP19, CD4, HSD17B12,
FAM201A, NUP210, ADGRA1, HOXB9, IHO1, CCDC33, HTR6, MIR4522, H4C6, OR5AU1, EFCAB12, BRMS1L, MLLT10P1, NIP7, GPR31, LOC100288069, COA5, MIR611, NIFK, FSTL3, GP5, ERRFI1, NUF2, IRAG1, MIR548H4,
HTR1E, C16orf96, CDH4, LOC728739, GFRA3, EBF3, NABP1, DOK2, LSM14A, ANK3, CD300A, KAT5, FBH1, MIR4780, CTDSP1, KBTBD2, KATNIP, ADAMTS10, IFI27L1, FAM171A1, CRTC2, ATP1A1, GAST, FBXL21P, MIR4441,
LTF, LOC339807, MPP1, LYSMD3, MTA3, ARHGEF2, DAGLA, MED20, LRRC23, ABCC10, AUNIP, DPF2, GIMAP7, LOC388553, MMP24, DCBLD2, ANKRD33, CORO1C, ARHGAP31, WASHC4, KLF11, JPT1, ITGA2B, MKRN1, C8orf33,
HECW2, ADAM2, ARPIN-AP3S2, ADCY1, KLLN, FAM86EP, GPR137, APLP2, TRIR, ISCU, ARMC1, FAM177A1, NME4, SAXO5, NOL12, ATP6AP1, H1-1, CMYA5, MIR4703, NAIF1, SLC75A1, C3, CEP85L, ABHD17A, GPATCH11,
KLHDC9, LLGL2, JRK, EGR4, SINHCAF, ADAMTS16, MAP3K14, MIR191, CACUL1, CALCRL, CEP295, MIR4763, CCDC70, GHR, ALPL, ACKR3, KCNE1, LRRC39, NECAB1, METTL26, GDF11, DDX46, KDR, MIR30B, DRD4,
MAVS, BCL6B, FAM184B, AMH, AIRN, ATP5F1B, FXYD4, MTSS2, CD302, FAM194C, GJA3, HAUS8, CDKN2A, AZI2, ADARB1, GTF2IRD2B, H3P6, EGFEM1P, ITGA3, ENHO, MIR3646, CYP27A1, ANGEL2, MIR2392, EIF3H,
LOC643770, MRPL30, GRK5, ORAI3, CD247, H2AJ, ATL2, CEP85, HEYL, AP1G1, MIR3151, GBA2, GALNT15, KRTAP10-5, CCDC191, LRRC10B, KLHL23, NDUFB4, MIPOL1, LARP4, ACP2, MESTIT1, AFG1L, HEATR1, DAP3,
MTRFR, EIF3I, MIR27A, MORF4L1, HLCS, AIPL1, LUZP6, LOC728392, LTAP1, CECR2, COPB1, ORC1, ATP6V0D1, LOC148709, MIR24-2, ADRB2, CBFB, EIF1, LYSMD2, MAN1C1, MIR4724, C9orf78, CFAP52, MAST2, ATP5MC2,
CTNNBL1, IGFBP3, KIF15, HAUS5, MYH9, MIR335, FKBP10, GCFC2, NR1D2, LRRC4B, CYP4F11, LGR6, MAL, BCAT2, DNAH11, ERC1, JPH1, IRX5, MIR4276, NUCB2, MSLN, MIR3649, MLLT1, LTB4R, KANK3,
HPCAL1, MCRIP2, EN1, KCNJ6, M6PR, ARB2A, EGLN3, INPP5J, DBF4B, GABPA, MRPL50, INCA1, LOC285629, CD200R1, BET1L, LYNX1, B3GALNT1, BSX, ATCAY, KATNA1, CFAP44, BCCIP, CYP7B1, FGG, CCDC186,
CSPP1, MAP2K4, MIR203B, GCDH, LOC256880, LMBR1L, DICER1-AS1, GGTA1P, DDR1, NUP62, GREP1, COX6A1, HSPBAP1, GADD45A, MCMBP, MARCHF1, C1QTNF12, LINC00299, LRRC73, ACKR1, MIR3663, IL22RA1, GIP, MAP1LC3B, HSPA8,
COLEC11, LOC100190940, ALDH1A1, NBEAL1, LOC100287042, BFSP1, HSD17B3, HARBI1, EPHX3, DOCK6, NEAT1, ECE2, NLN, MYO5A, NAA80, CD70, DCTN1, COX18, GLB1L3, LINC00479, DNAJC2, CLU, BAHCC1, ANAPC2, NFAM1,
ASAP2, DNAH6, DNASE1, EFS, CACNA2D2, IL31, BPNT1, MIR3200, MIR492, FBLIM1, FAAP20, FAM174B, CTSW, ANKRD36BP2, LSR, CLTCL1, CRYAB, NUDCD3, GPR62, GH2, DNAI1, MAGEA8, FHOD3, GLP1R, LYAR,
FHIT, ALS2CL, PPDPFL, LOC143666, KLF12, GTF2H2C, HMGN5, NPM2, DIO3, AQP4-AS1, CLASP2, ABCA13, ARHGAP33, CCNA2, ANO6, CLN5, GDE1, MON2, NMT1, AGAP3, CCDC169-SOHLH2, HDAC6, ADI1, FERMT1, NEDD4,
TENT5C, ADAR, IL17REL, CDCA4, MACROH2A1, FLACC1, ABCA5, NBPF15, ALDH1A2, CITED1, DDC, MRPL14, MIR193A, BLOC1S4, LPCAT4, CIAPIN1, BOLA1, ENAH, KLHDC1, MIR4799, AQP3, MVD, LCTL, FOXP2, LRRC32,
MIR654, LOC729739, JPX, MIGA1, HDHD2, NUDT2, CMKLR2, ARHGEF10L, NAA16, INAVA, COA8, C20orf204, NET1, DCTPP1, MCM3AP, GOLGA7, CDK5RAP1, H2BC9, BCL2L10, DOT1L, ERICH5, GRIA4, DDHD2, ACE, DCTN2,
KRTAP2-2, PSMA3-AS1, MSN, ABRACL, ENGASE, HAP1, LOC100506083, NECAP2, DDX1, MIEF1, CHI3L2, GADD45GIP1, MIR4687, KTI12, DCAF12, ERV3-1, CYP4F2, FIGNL2, CREB3L1, IER5L, BTBD10, KLHL20, MORC3, ARHGAP9, ANKEF1,
PSME3IP1, IMPACT, NEUROD1, GDF1, OR4S1, JMY, HDAC8, ADAMTSL3, ENSA, ADCY6, DRAP1, NMRAL1, COL4A3, CIDEC, IL12B, FBXO31, EPHB3, AAK1, LRRC24, CR1, ARF3, GALNS, LOC100505835, RTL8B, GRIK4,
CTNNBIP1, CCR5, MIMS1, MIR3690, EIF2D, IL4I1, MIR212, CHUK, CD86, PHETA1, MELTF-AS1, MIR4500HG, IL1RN, ENPP5, DCAF11, ARIH1, GNPTG, KPNA4, GDF15, HLTF, FUNDC1, CD109, GPN1, MYCBPAP, FUCA2,
EFCAB13, ELF5, CDH13, MVK, FBXW4, BID, FBXO5, NKAIN4, CA5B, TSLIG3C, TASL, CEP19, ANKS1B, FOXN1, IDH3B, KGD4, OR6V1, FZD9, MAF, MIR4426, MIR148B, MRGPRE, E4F1, DEFB124, NEXN,
LOXL4, CIMIP2C, NIT2, COBL, INTS9, MRRF, MIR222, KDM4B, HS3ST4, ENTPD6, NFATC3, CBR3, IGDCC3, ARID3B, COMMD10, MIR1914, NR2C2, CNST, C11orf24, CCSAP, GTPBP10, DNAJC12, ARHGDIA, FAM27C, CTPS1,
OR10G2, IGSF22, FUT6, CERT1, NT5C3A, BRK1, LRG1, KLHL14, LARP7, MIR3652, FAM86DP, CSTPP1, CKMT2, CXorf66, TENT5B, CHD7, RIPOR3, ASCC1, MGC72080, AFF3, EOMES, AKAP12, NUP58, FABP3, ARL13B,
ACSBG2, MBNL2, GBF1, CFDP1, MT1X, MAP1A, FNDC1, MPP7, MUC1, C1orf122, LOC100129917, IGBP1, FLYWCH1, MID1IP1, HOXD4, OR7C1, KIF26B, LRRC17, DENND4B, HEXIM2, LCORL, ARF1, FAM81A, AP3M2, FMO4,
CDH6, CARD8, C19orf12, ABCC11, NMUR1, MIR4479, MLANA, IQGAP3, KDM5A, GRM7, MIR22HG, LOC100507501, WDR97, LHB, MOGAT2, DGCR2, ESF1, C6orf52, FLII, GPER1, CHKB, FAXDC2, EEF1AKMT3, METTL2B, CIP2A,
CCNT2, CRLF1, LYPD4, EFNA1, APPBP2, CHST2, NIPAL2, IL15, LOC285626, GJB4, CTSG, LEPR, ID2, CKLF-CMTM1, BCL3, FGF11, CORO1B, LINC02908, KLC4, MIR4435-2, GJB3, FAAH, CAND2, CYTL1, EPS8L3,
FAM171B, MED28, DNASE1L3, LINC02870, IFI35, NRGN, LRRC8A, ITIH3, ADAMTS15, ARMCX4, FBXO39, ATG7, AHCY, MIR4715, MIR920, LOC100288974, MGAT3, FAAP24, MRPS5, DLL1, CCPG1, FAM215A, C3orf52, KBTBD8, IL17D,
GABARAP, UQCC6, C3orf62, MIR3128, NDUFB5, FBLN2, MIR24-1, MRPS25, MAGEH1, MARCHF11, CER1, ADGRD1, BAGE2, DDX24, EHD1, ACOT4, FAM177B, KEL, NFKB2, CADPS2, ANK1, HASPIN, MTMR12, CCNC, MS4A6E,
MIR1913, ATP11AUN, MYO9B, MIR3665, MEGF8, MIR25, GALNT16, MRPS18B, ERCC2, CCDC25, PLPPR1, DNASE1L2, G2E3, C5AR1, IGFBP6, CHIC1, AHSG, GMNN, MGAT4C, IPO9, LAMA5, NUP133, EPC1, LINC00159, LOC441601,
CEP43, CLIC1, KLK13, KLRB1, BZW1, MFSD2B, IDH2, MRPL24, FAF1, AQP4, EPHA3, ALG3, NFATC1, DCK, HRAS, ADHFE1, FANCA, CD300LD, LOC440028, GBP1, NUDC, SNHG28, KSR2, LOC646999, ALOX5,
FLVCR1, DGKH, ABLIM3, IQCN, MGAT5, CASTOR3P, MIR497, OPRL1, CLHC1, MUC2, GPALPP1, NUP37, DPP7, KCNN3, RETREG1, MIR765, TEDC2, LOC91450, BHLHE40, NR0B1, DNAAF3, SLC71A1, DPEP3, NUDCD2, ARL6IP4,
CUL5, CTPS2, ACAA2, FUCA1, ADAM11, C6orf89, GINS4, NKAIN1, JAG1, GSTT2, MIR2054, KCNQ3, NBPF11, CALD1, NEURL2, ANAPC10, MIR3529, DPPA4, MIR100, NSUN6, MMP25, LOXL3, CCDC137, ABHD3, FAM168B,
CHRNA3, MILR1, TLCD3B, LSAMP, CYP51A1, ZNG1B, CAST, LOC283922, BEST4, HBQ1, ADAMTS5, LRP12, HPCA, CMSS1, EWSR1, COL9A3, CXCL8, INTS2, KDM3B, CAMK2N1, HOXB8, NDUFB11, LOC729911, ME2, H2AX,
LITAF, CBY3, TERB1, NHP2, EEIG2, HTR1B, CAPZA2, ANXA4, NUDT18, ABCC3, ITM2B, MIR4777, HIVEP3, MARCKSL1, H1-4, NHLH1, AGGF1, NPC1L1, CBLC, HROB, KPNA2, NUCKS1, MCM4, DET1, SPEN-AS1,
FRAS1, DDRGK1, AMFR, COA6, KANK4, ACOT6, CAPRIN2, CD24, DNAJC27-AS1, ATG14, ERBB4, ANKLE1, MACROD1, ART4, CRMA, HSD11B2, LRRC56, IFIT3, CASP8, AKAP6, EID2, BCAP29, MIR192, H2AC1, LCOR,
C12orf76, NDUFA2, CCNI, KMT2A, C16orf86, MYRF-AS1, LINC00261, HOOK2, ABCG4, MITF, CCDC117, LOC100130950, MTF1, HEBP2, MIR718, GTF2B, MTERF2, LSP1, CNTROB, FAM78B, EXT2, CRYBA2, CACNB2, ENDOU, MOB2,
DDX4, IFI16, GGT6, NCSTN, MIR548C, ACER1, MAFB, CHCHD3, C1orf220, CLCN6, CHCHD5, MORC2, CORO2A, MCM5, DLC1, MIR3199-2, PCLAF, BCDIN3D, C14orf180, KCNE3, CNPY1, CEACAM1, DMBX1, ACSS3, C7orf33,
LAMA2, MSLNL, MIR3913-2, MLN, MIR656, LYPD8, KTN1, LPCAT2, H1-8, CLDN3, FLJ30679, GAB2, AGRP, MECOM, LRRC3C, LOC100505622, FBN1, NYAP1, CTSS, NAA15, MTMR4, MTSS1, LAYN, BTG4, LOC146513,
EDARADD, H3-4, CST3, ATP6V1C1, MIR4532, HARS2, MIR301B, NBL1, OLFM4, MIR4536-1, CCND1, DUSP22, CCDC120, KCND2, MYH14, NECAB3, DDIT4L, C10orf95, NUP98, ATP6V0A4, CEP112, MATN2, FLJ37201, CARS2, ADAM19,
CNN1, MIR548O2, DCP1A, CAMKK1, KCTD10, ILRUN, ESX1, BRME1, EXOC4, NSUN5P1, FOXD2, ATG4C, DDX6, COPS6, ORC3, CRIPT, CLK1, CDK11A, AGT, KMT2E, EXOC3-AS1, FEN1, CCDC28A, GBGT1, MIR3689B,
DXO, NPHP1, MAPK8IP3, NRG2, DMC1, OMA1, LAMB2, DDX55, GDF6, FLJ23867, MIR4429, MAT2B, DEF6, JAZF1-AS1, LAMC3, IFIH1, CMTM4, CCDC127, H2BC11, GNAO1-AS1, CKAP4, MCCC1, LOC728752, ABHD17B, GARIN1A,
KLF9, IKBKE, HSF2, NCS1, NKIRAS1, NUFIP2, C2orf69, JAM3, DPH5, H2BC7, DEPP1, QNG1, EPCIP-AS1, BUD13, IRF6, NUP107, NHLRC4, LNP1, CERS1, GBP3, GUSBP4, MIR4647, IQUB, AGPS, MIR302A,
MAFA, CPQ, LOC100130451, MIEF2, KCNH6, CLPB, GSK3A, LOC654342, TEPSIN, FKBP11, CFAP74, DDX11L10, ARPC2, VPS35L, FERRY3, DGLUCY, ABCB8, SYNE3, DTX3L, C10orf88, EEPD1, KAT14, IKBKG, ACSM1, LOC100507564,
MIR30C1, MMRN2, ECH1, MAP4K2, MIR1225, PHAF1, H2BC12, CDH15, FXYD6-FXYD2, IRX4, DOCK10, KCNK9, MIR675, CTH, NKX2-3, CISD3, ARID5A, FABP5, ECI1, LHX4, MIR548F2, CLK2, LOC257396, CD160, MIR22,
MORN2, FLJ13224, LENG9, BTBD18, KRT3, AQP6, KARS1, GPBP1L1, EMX2OS, MIOX, MARS1, GAS2L1, METTL22, HOMEZ, MIR1292, C1orf53, DUS1L, KSR1, CLEC14A, LRIG1, GSPT2, MACC1, JTB, HTRA2, ETS2,
SPACDR, CIMIP6, BABAM1, CSK, JAG2, MRPS28, GJA10, GMEB2, MCTP1, BPNT2, FAM8A1, FCMR, NPFFR1, ITGA5, LOC644961, LSM12, JPH2, CDK7, GOLPH3, DICER1, MIR933, LYRM2, ACER3, BRI3, MRGPRX1,
GZF1, LPIN3, FHIP1A, CDIPT, EGOT, IRF9, C6orf136, MIR203A, CPSF2, MARF1, CLEC17A, DEFB132, NOMO1, LRRC25, CXCL17, FBXL16, MEIS3, LAG3, MRGBP, CIRSR, HNRNPK, ALPK3, AP1AR, MST1R, METTL18,
LRRC14B, ANXA2P2, ITGB3, DRAM1, MARCO, DSCR4, OGFOD3, ELAPOR2, FOXA3, C5orf22, KDM1B, APLN, KLK15, ABCC12, LOC154449, CALM2, FEZF2, KCTD18, MYH1, MAEA, DTHD1, NEXMIF, NPY, HCCS, H2BC20P,
DCUN1D5, NOP14-AS1, EFCAB10, ANKK1, BRPF3, NAP1L5, KIAA1549, BCL7C, HAUS2, ERC2, COMMD2, CRB3, ASIC2, MTHFD1L, MGC12916, REXO6P, CATIP, LMNB1, MOK, CFAP77, CMC1, AASS, CHCHD1, ITCH, COL18A1-AS1,
DOCK11, HNRNPD, DNALI1, ITPK1-AS1, BCAS1

Gene set: MAX
MYC associated factor X. The protein encoded by this gene is a member of the basic helix-loop-helix leucine zipper (bHLHZ) family of transcription factors. It is able to form homodimers and heterodimers with other family members, which include Mad, Mxi1 and Myc. Myc is an oncoprotein implicated in cell proliferation, differentiation and apoptosis. The homodimers and heterodimers compete for a common DNA target site (the E box) and rearrangement among these dimer forms provides a complex system of transcriptional regulation. Mutations of this gene have been reported to be associated with hereditary pheochromocytoma. A pseudogene of this gene is located on the long arm of chromosome 7. Alternative splicing results in multiple transcript variants. [provided by RefSeq, Aug 2012] (NCBI Entrez Gene Database, 4149)
Link: http://www.ncbi.nlm.nih.gov/gene/4149
